very-low-density lipoprotein particle receptor binding
Mus musculus, Gene Ontology annotations

Binding to a very-low-density lipoprotein receptor.

Identifier: GO:0070326
Synonyms: very-low-density lipoprotein receptor binding; VLDL receptor binding; VLDLR binding
Parent terms: is a lipoprotein particle receptor binding
Aspect: molecular function
Evidence codes: IBA biological aspect of ancestor; IEA electronic annotation; IPI physical interaction; ISO sequence orthology

Genes annotated directly (4):
- Apoe (apolipoprotein E): enables, IEA; ISO
- Lrpap1 (low density lipoprotein receptor-related protein associated protein 1): enables, IBA; IEA; ISO
- Pcsk9 (proprotein convertase subtilisin/kexin type 9): enables, IEA; ISO
- Reln (reelin): enables, IPI with UniProtKB:P98155 PMID:10571240
